increased protein localization to nucleus during hypoxia
Schizosaccharomyces pombe, PomBase single-locus phenotype annotations

A cell phenotype observed in the vegetative growth phase of the life cycle in which the localization of a protein to the nucleus is increased during hypoxic stress.

Identifier: FYPO:0008205
Parent terms: is a increased protein localization to nucleus during vegetative growth

Genes whose perturbation gives this phenotype (1):
- ofd1 (2-oxoglutarate and Fe(2+) dioxygenase domain-containing protein 1): ofd1delta (deletion, microscopy) PMID:21481773
